Phenotype: vesicoureteral reflux
Species: Mus musculus
Database: Mouse Genome Informatics, Mammalian Phenotype annotations of single-gene genotypes
Description: the retrograde flow of urine from the bladder into the ureters and kidneys
Identifier: MP:0001948
Synonyms: ureteral reflux; vesicoureteric reflux; VUR; VUX
Parent terms: is a abnormal kidney physiology

Genes whose perturbation gives this phenotype (6):
- Pax2 (paired box 2): Pax2<1Neu>/Pax2<+> PMID:17881463
- 4933425B07Rik (RIKEN cDNA 4933425B07 gene): 4933425B07Rik<Tn(pb-Act-RFP)1.1Zhu>/4933425B07Rik<Tn(pb-Act-RFP)1.1Zhu> PMID:33681192
- Nmnat2 (nicotinamide nucleotide adenylyltransferase 2): Nmnat2<Tn(sb-Tyr)2172.P9KK4BOve>/Nmnat2<Tn(sb-Tyr)2172.P9KK4BOve> PMID:23082226
- Agtr2 (angiotensin II receptor, type 2): Agtr2<tm1Tin>/Agtr2<tm1Tin> PMID:10024874
- Gen1 (GEN1, Holliday junction 5' flap endonuclease): Gen1<Tn(pb-Act-RFP)1.1Zhu>/Gen1<Tn(pb-Act-RFP)1.1Zhu> PMID:29483821
- Upk3a (uroplakin 3A): Upk3a<tm1Tsun>/Upk3a<tm1Tsun> PMID:11085999
